Gene list: norepinephrine TTD 00009720
Species: Homo sapiens
Database: Enrichr library DSigDB
Set type: genes related to a drug: targets, kinase assay hits, perturbation signatures and literature links
Resource: http://tanlab.ucdenver.edu/DSigDB/DSigDBv1.0/

Genes (19):
- ADRA2A (adrenoceptor alpha 2A)
- ADRB1 (adrenoceptor beta 1)
- ADRB2 (adrenoceptor beta 2)
- APEX1 (apurinic/apyrimidinic endodeoxyribonuclease 1)
- BLM (BLM RecQ like helicase)
- DRD1 (dopamine receptor D1)
- EHMT2 (euchromatic histone lysine methyltransferase 2)
- FEN1 (flap structure-specific endonuclease 1)
- GAPDH (glyceraldehyde-3-phosphate dehydrogenase)
- KDM4A (lysine demethylase 4A)
- MAPT (microtubule associated protein tau)
- MBNL1 (muscleblind like splicing regulator 1)
- POLH (DNA polymerase eta)
- POLI (DNA polymerase iota)
- POLK (DNA polymerase kappa)
- PTGER2 (prostaglandin E receptor 2)
- RECQL (RecQ like helicase)
- TDP1 (tyrosyl-DNA phosphodiesterase 1)
- VDR (vitamin D receptor)
